Organism: Mus musculus (genes given as human orthologs)
Source: Harmonizome dataset Allen Brain Atlas Adult Mouse Brain Tissue Gene Expression Profiles
Set type: tissue
Association: gene-tissue associations by differential expression of gene across tissues
Measurement: gene expression by in situ hybridization

High expression (489):
TCEAL5, ATP6V1A, KCNU1, SLC1A1, MPST, SNRNP27, CYB5B, EPB42, ILF2, ACTG1, SFMBT1, TFDP1, PRR3, SLC17A4, ASCC2, GABRA2, CEP55, THBS3, SCML4, SLC35A4, ZNF395, ROR1, MEAF6, B3GNT4, SNX12,
CRACR2A, PIF1, EFNA1, PTPRC, CCDC148, USP46, METRNL, COMMD4, ACP7, TNNI3K, HIPK4, OCRL, NIFK, NR2F1, PRKCI, L2HGDH, FBXL6, GINS3, FBF1, TNR, EIF4EBP2, QTRT1, MZB1, A1CF, EFL1,
COX7A2, STK38, ULBP1, KCTD6, APOM, ARHGEF28, TAS2R42, EIF2AK3, TARM1, TBC1D13, SDHA, LMAN2L, RPUSD1, SLC25A44, MBLAC2, GSTK1, NFYB, HSBP1, LYPD1, SLC52A2, DIO3, TEX10, RNASE6, AFF3, FAT1,
NRAS, KCTD4, LCMT1, NUPR2, PYY, VSTM2B, RAB24, HOOK1, LRRN4CL, XPO7, BCL2L2, KCNG1, MARCHF6, ACP3, LIPN, ACSS3, NTRK3, PLAUR, SPG11, GABRA3, CBL, IRF2BP1, ADD1, ACVR2A, GDF5,
PIBF1, NXNL1, SIDT1, STRA8, LDAF1, UBE2Q1, FBXO16, CCN3, KIF23, HDAC4, HGF, EPM2A, NUDCD3, ZNF777, FBXO46, MAPK7, RTP4, POLD4, TBX20, AP1S1, FBXO6, MACROD2, ISCA1, FSTL3, MED23,
PRPF39, RPH3AL, CYP8B1, MEI1, PODNL1, NKAIN2, EXOC7, HACE1, SHTN1, MBTD1, ZFP92, LPAR3, XPOT, PFKL, LPCAT3, CHCHD6, PKM, UNC13B, ABCA8, SLC39A1, KLHL41, MINDY2, LSM12, ZNF706, FEM1A,
TMEM138, SLC39A11, PTX3, PCDH19, TRPM8, CELSR2, ZNF830, EIF2B2, SLC9A4, TAF9, CFAP276, CDKN2A, UBIAD1, GLO1, RNF2, ODAD3, MATN2, ZNF502, VTI1B, CSRNP2, OTULINL, NECTIN4, GMIP, LOC728637, DPH7,
EFTUD2, NEURL1B, SLC9A2, CFAP53, BRD7, AASDH, C11orf97, VPS54, FGR, ZKSCAN8, MPDZ, NKAP, PTPRG, CIMIP6, ASH1L, WT1, DR1, ABHD17C, CPNE6, AMPH, TBC1D19, ZNF316, SLC75A1, LAMB3, CZIB,
EEF1E1, TMEM247, HDAC1, TRPC4AP, SLTM, USP10, XRCC6, SYN2, TPM3, WTIP, CPD, N4BP2L2, CS, SUGCT, NEO1, PTRH2, CASK, LRRC41, HSH2D, WSB2, C6orf141, JAZF1, GLOD4, ALCAM, MED24,
XKR4, NFU1, RYBP, GALK2, MAMSTR, MIOS, ZDHHC7, NPPC, ZCCHC3, LACTB, YAP1, PLA2G15, ERP27, ISG20L2, SH3BP1, ARFGAP3, PARD3B, PXDN, ZNF446, PLPBP, PPP1R9B, IFT22, SMO, EPHA3, SBSN,
FLOT1, HOXB3, GARIN5A, RUNX3, CLK2, ETFBKMT, VPS4A, ANAPC16, MICAL1, SMPD4, PRELID3B, BMP3, MATR3, AK5, CWC25, BMP4, MXD4, CFAP251, CYP3A5, WWOX, PTP4A2, URB1, HRAS, GTF2H4, TBC1D12,
RHBDD1, VPS28, URI1, TEFM, LANCL2, AMBRA1, AQP11, C12orf71, SYCE3, THRA, EDAR, FSD2, ZNF474, DTX4, TPPP2, SLC68A1, SSR3, SHPK, RSPO2, COL7A1, GRHL1, ATP6V1F, INTS13, STOM, ZNF560,
ASTN1, CBR4, CCDC54, DYNLL1, MBD1, SERPINA6, RILPL2, DIABLO, AK9, BKGD, PTPN6, ZNF697, LRRC45, SEC63, RMND5B, THYN1, MORC2, HNRNPUL2, PCIF1, ADGRA2, CCHCR1, EID1, SLC30A7, PCSK9, TECPR2,
DPY30, CREB3, SLC6A7, SORCS2, ANKRA2, PLCZ1, CLDN14, HSPA1L, SHMT1, PRRC1, ENTREP2, MAPK8IP2, USP1, RBM15B, POMK, SBDS, RCOR1, F7, KRI1, KRAS, RPL22, LOC100130301, ABCE1, GARIN1B, YME1L1,
RMND1, DCAF7, NEUROG2, BACC1, SH3GL2, CHRD, DDOST, MIS12, APH1A, IFT38, FBXL16, MMD, PSPH, UTP4, TRAF1, TAS1R2, SLC24A3, DDAH2, ADGRF3, LHFPL1, CPT1C, TAF11, WRAP53, ZNF280B, PDZD11,
ZXDC, IL27, DHX30, UGT2B10, CYP4A11, ELK1, MERTK, LUZP2, SSX2IP, WDR45B, PRR15, MACIR, CACNA1B, SFTPA1, CENPT, PDE1A, TAOK1, MAPK8, KCTD18, CLIC5, PCK2, PEAK1, SPINK8, CD68, MARCHF9,
SPRTN, ASXL3, PRELID2, UCMA, LRFN4, CLSPN, MTERF4, DPP10, FGF2, RIMBP2, PTH2R, MTDH, SPON1, DDX54, TXNDC9, RAB43, AP5M1, ZDHHC5, MPHOSPH6, RAI1, AMZ1, NSG2, TRAPPC6B, PLA2G2C, ERLEC1,
ZEB2, EPN2, ILKAP, CCDC39, AP3S1, PTPRU, ZNF148, PTBP3, PPFIA2, ZBTB10, SAA1, AMMECR1L, NXT1, POLR3H, MED22, CXCR5, CPLX4, TNNT3, FBXL21P, ADAM10, SPPL3, SNU13, NSMCE3, HOXD4, SLC22A14,
ARHGDIA, RNF138, PPP1R9A, ANKEF1, PLPPR1, VPS35, BNIP1, PPP1R15B, CRTC2, CAMK1G, IZUMO3, MPV17, LGI1, ESYT2, TXNDC15, ARPC5, SLC4A10, PLSCR3, MAPK1, HPCAL4, COL20A1, RAD18, MCM2, TMEM121B, POLR2A,
ATP6V1G2, CNOT1, CPNE2, NABP2, LMO7, DNAJC8, PEX5, PAPSS2, TAS2R14, GPRIN1, ARHGEF5, NEURL4, LOXL4, ONECUT2

Low expression (649):
BSND, MUL1, LDLRAD3, TST, MYF5, SCGN, TVP23A, FAM170B, LRRC3C, RBM48, STK24, SLC12A3, AMDHD1, GP2, MGST2, PLEKHG1, UTF1, ITGA3, SLC39A2, SCRN2, RIPPLY2, DNAJC5B, LIPM, PRDX1, PRND,
PIR, PLA2G2D, PAPPA2, C6orf120, MICB, DRAXIN, GATA2, SEC24C, CDH12, STK33, RNF8, PSMG2, OR10Q1, RBM27, SULT6B1, INCENP, AKAP12, DCX, CYB5D1, ABCA12, IRF7, TTPA, PACSIN2, OR10J5, TMEM185B,
PMP22, USF3, SLAIN2, SHCBP1, SMC1A, ADGRE5, PARP10, CYP2R1, CLDN12, PIP4P2, PEX13, PRPSAP2, LOC102723903, UBXN2A, MOB3B, PAPOLB, TTF2, ZC4H2, KIRREL2, ZSCAN5B, CLDN7, SLC23A2, TMX3, RGS9BP, SERPINF1,
TCF7L1, HIVEP1, COL11A2, HCN4, RASIP1, ITPR3, PTGFR, GRHPR, PLAAT1, KLK6, ZNF296, SPATA3, SLC39A13, MS4A7, TRIM31, RAD51C, NFATC1, NR1H2, VWA5A, SLC38A2, HUS1, TSHB, LOC101928991, TNFSF13B, TMEM52,
UAP1, MSANTD3, TSTD2, DLST, COX7B, FAM162B, FAM163A, CASQ2, CASP9, TNNT1, EPYC, CITED1, ZNF276, KCNJ8, FZD1, MRPL24, PTGDS, MGP, GSR, NOG, PPP1R14D, GOLGB1, EMC8, GLDN, TRIM68,
DDX17, GLRA4, CYP27A1, ZCRB1, RASL12, ZNF444, NIPSNAP2, MRGPRX1, TCAF2, LGI3, AVIL, TPRA1, PPY, HOXA10, ZBTB7A, BCL6B, PAQR7, FANCC, GOLPH3L, MARVELD3, MMP3, MRPL1, MIER1, HAL, TDRD1,
VWCE, LCT, GLRA1, APOL6, PGLYRP2, RELB, KRTCAP3, ING1, CARNS1, EPB41L3, MXD3, SMC6, GLUL, UBE2U, KLF15, ADGRF5, TSPAN8, CD3G, RNF13, ANXA5, CCDC184, OXA1L, RPE65, TRIP6, MRPL13,
FASTKD3, PHACTR4, FABP12, ZNF251, SFR1, KNTC1, OPLAH, FNBP1, RIN2, PLCXD2, CHCHD3, GAREM2, NOP10, SLU7, ZKSCAN5, LINGO4, UROD, RIMOC1, MCPH1, AWAT2, CRYGN, DLX5, TMEM250, FAM169A, FERMT3,
SLC9A8, ALDH9A1, MRGPRG, PTAR1, COLEC12, HHAT, FKBP7, REG3A, FKBP9, PSENEN, SPSB2, ANXA1, ADSS1, ASGR2, SLC35E2B, ENPEP, OR3A3, GBE1, MARCHF8, IL4I1, SNX19, AIFM1, ERMARD, SH2D4A, C11orf52,
PLD5, KCTD8, METRN, FGF18, AGTRAP, SMU1, SLC39A14, ESYT1, SLC20A2, ITFG2, TCHP, GJB1, APLN, PACSIN3, ZNF827, KCNIP4, HOXB2, ARHGEF10L, PLIN4, ACSM4, GALNT12, CTSV, SIAH1, DENND4B, CAPRIN2,
INPP5A, MTM1, EEF2, TLCD3B, KIF13A, PROCR, ITGB3BP, EVA1A, AUH, GPR183, ITGB1, CYP3A7, HEPACAM, SALL4, CAMK2G, SCNM1, PHF5A, CD14, HLTF, ADAT2, SLC8B1, ZNF358, PGM3, C6orf136, RINT1,
TM9SF4, MUM1, PKNOX1, EFHD1, SUFU, NBAS, SUSD1, SAT1, OR2C1, DNAAF9, GPHB5, NHERF1, TMEM151B, CPEB2, PIP5KL1, SFXN5, PDCD1, SYT15, COASY, COXFA4L2, CCDC61, GRHL2, KBTBD3, PLP2, G6PD,
PROM2, FAM209B, CHRNE, ADAMTSL5, DIP2B, CHRNA3, PRSS41, LONP2, TAF9B, ZNF182, EEF1AKMT2, NT5C3A, KCNH8, ACSL3, PCDHB8, RAB13, NTAQ1, MB21D2, C1QL4, LPO, CAPN2, GGCT, ADAMTSL3, THNSL1, SUV39H2,
TMEM89, ZNF567, EMC10, UBASH3A, ZIC5, MAP3K6, HOGA1, IMPDH1, CST8, MKRN3, SLC25A12, ZMYM1, NMRAL1, GABRA6, ADAM11, ODF4, GRPEL2, GNB3, ART3, C20orf173, SMARCD2, CACNA2D3, HADHB, SRPRB, UBE2V2,
DNMT3B, EIF5, PCBD1, SOX15, SLC11A2, PCYT2, FAM20C, KCNE4, CHMP4C, RFT1, SESTD1, SNRPD1, LY6G6C, GOLPH3, KCNQ1, UFSP2, MEIS3, PPP2R1A, LEPROTL1, NR1D2, PRRX2, ACSF3, FRMD4B, AFAP1, RAB5C,
PPP4C, CRLF2, RAD9A, C20orf141, CMPK2, SMIM3, B3GAT3, RTL8C, GJC3, SORBS3, C1QTNF3, BRF2, RCAN2, MYH13, BEAN1, SERPINB1, MYO1A, CIB1, GULP1, ZNF687, ALDH5A1, CTRL, LBX1, NDUFAF8, PLCB4,
H3C15, SPICE1, PPHLN1, BEND5, PIRT, ELOVL1, SUCLG1, LRCOL1, GEM, RPS6, CELA1, TTLL12, HK2, MARK4, CDR2L, TCERG1L, YIPF7, TUBB1, WNK1, EFR3B, LRRC20, MIF4GD, RELA, UFC1, TMEM106A,
SNAPIN, HVCN1, ACYP1, KIF5A, NSMAF, D2HGDH, DDX11, WDR41, FUT9, ADAMTS10, ACTR5, TBX2, SLC26A3, LPAR6, TSC22D3, TSN, CNTN6, STPG4, CFH, GPR141, GPR37L1, DSE, CXCL3, UPK2, EPAS1,
NUP54, JUP, DMRTB1, MPZL3, ZNF598, WIPI1, UTS2, NSD2, FBXO17, CACNA1S, ALDH1L1, PPEF1, UBE2D1, PANX2, PTGER1, PIGX, ARHGEF1, CACNA2D2, CHTF18, CHAT, SPAG1, FAM78B, CHGA, UCK2, APBB1,
FBXO32, GRIP2, PKP3, HOXD12, ALPK2, HAUS1, SIRT4, RETN, ZIC1, TAOK2, CD93, ANGPT4, SERPINB7, VSIG10, HAUS4, SOS2, AIG1, CHPF, APEH, SLC5A9, RND2, ADGB, PLCD1, LRCH1, FRYL,
RENBP, HAS2, CRPPA, MCM8, ABHD4, ARHGAP12, NRG3, NDRG2, ZNF778, PSMF1, RASSF9, GSX1, DEPTOR, KRT81, DDR1, CLUH, MITD1, SELENOI, GJB6, SCN1A, ITIH3, HIP1R, REG1A, RARA, ABHD10,
EXOC2, CD164L2, PSAT1, DUSP3, C1orf53, GBP2, MYC, PELO, CWF19L2, ZBTB5, CYP2C9, CDH20, ANXA4, DNMT1, CHCHD10, TIMP1, SORD, PTGDR2, OR10V1, CDT1, GMEB2, NKAIN4, ACBD3, DIS3, RBBP5,
TPCN2, RAB38, AMIGO1, SLC25A27, KLHL7, OR52H1, OTOP3, HAO1, GDF2, RASSF4, KYAT1, DEPDC1B, STX6, RGMB, C9orf152, RANGAP1, OGFOD2, ZNF267, FGFBP3, HADH, ING5, CADM3, CDCA4, CCDC97, FAM114A2,
RIPK2, MAP2K7, PDGFRB, ZMYM4, PDCD2L, JARID2, EDN2, FADS6, SLC6A13, IDUA, LILRB4, STARD9, BPIFA1, TMEM127, PIK3CA, SAMD3, C1orf198, DNAJC19, PPP1R21, NUDT4, PKN2, AKAP10, SEMA3D, SLC38A1, PLOD1,
PSMB9, OR4E2, RIT2, COLEC11, PDCD6IP, PRDM11, PLCL1, CDK2AP2, BEST1, MAP3K21, CD300A, VWF, TMCO5A, RIC3, MAP4K2, TIMM8A, LPAR1, VWA8, OPALIN, ERMP1, KMT2A, UCK1, MYL9, SSUH2, ART1,
SDR42E1, DDIT3, FAM221B, PIAS2, CCNE2, CNTFR, PLA2G2E, NCOA4, FITM1, CAVIN1, COX5A, SOD3, PSMB11, KLRG2, NHERF2, PAK4, LAMTOR3, DNAJC27, ISL1, NUBP2, BCL6, FMO3, SERINC5, SGF29

Gene list: intermediate stratum of LAP
